Gene set: Behavioral Symptoms
Species: Homo sapiens
Database: Enrichr library DisGeNET
Set type: genes associated with a disease
Resource: https://www.disgenet.org

Genes (51):
ADA2 ALDH5A1 APP ARG1 ATP7A CHRNA2 COL1A1 CPT1A DLG3 ELP1 EZH2 GBE1 GRIN2B HCN1 HNRNPA2B1 HPRT1 HSD17B10 HTT KDM6A L2HGDH MAOA MMADHC MTHFR NIPBL NSD1
PANK2 PEX1 PEX10 PEX11B PEX12 PEX13 PEX14 PEX16 PEX19 PEX2 PEX26 PEX3 PEX5 PEX6 PMPCA PNP RLIM SLC2A3 SLC46A1 SUCLA2 TBP TREX1 TSC1 TSC2 USP27X
WFS1
